18535662-TableS2c
Homo sapiens, Harmonizome dataset GeneSigDB Published Gene Signatures

Study: PMID:18535662
Link: http://genesigdb.org/genesigdb/signaturedetail.jsp?signatureId=18535662-TableS2c
Set type: PubMedID
Association: gene-PubMedID associations by PubMedID of publication reporting gene signature
Measurement: association by data aggregation

Genes (589):
FXR1, UBE2Z, BMP1, SARAF, NETO2, S100A13, PDGFA, COL14A1, TRMT10C, YIF1A, NID2, TMSB4X, PLAGL1, TRAPPC2, STX8, SPEG, CCL4, CCDC9, P4HA2, BMAL1, ABLIM1, PFDN5, FBXO7, TCEAL8, CRIPT,
KLF4, FBXL3, CLTC, MYL3, VIM, FABP3, ATP6V0E1, ARHGDIG, FAM241A, CITED2, PINK1, LAPTM4A, VAMP8, MGLL, MPIG6B, PRDX5, FAM20C, SKAP2, CKB, NRP2, DAP, ACKR3, TPM2, EXT1, USO1,
GBA1, ADAM10, GPX8, NCKAP1, ACTA2, CLN5, ANXA5, CD9, TNS3, ARF5, DNAJC25, SPOPL, RNF19A, HEBP1, ANTXR1, SEC62, HMGCL, RPRD1A, GLT8D1, STAT2, HERPUD2, ATP6V0C, HIF1A, FKBP9, CCL19,
ACBD3, RASGRP2, COPE, RSU1, PPP3R1, LURAP1L, IRX4, SHISA5, FGFR1, SEC22A, ANKRD12, NAB2, PSME1, GJB1, BET1, GPCPD1, PDXDC1, TULP4, NPC2, TMEM59, SCPEP1, FNDC3B, MSN, CALM1, VCL,
RIT1, PPARD, GOLPH3L, PLPP3, NFKBIA, NPC1, RNASET2, OSBPL1A, B2M, PSMD8, S100A4, PDSS1, FNIP1, ARF4, HEATR5A, CMTM5, S1PR1, CRIP2, ASB8, YIPF3, RBMS1, DBNDD2, CYSRT1, CST3, APBB2,
NDFIP2, BORCS8, STARD3NL, CACNB3, NRK, CDKN1A, TRIP12, SLPI, HINT2, RAB29, IKBKG, TRAPPC1, TCTA, TMEM176A, TYRO3, CCND2, ODR4, FBXO44, TSPAN6, TM4SF1, FIBP, SLC43A3, SORL1, IL18, GSKIP,
ITGB1, ALG13, HAPSTR1, MYL9, KITLG, GGH, GSTK1, RAD51B, PITPNA, TNFRSF19, ANGPT2, CSDC2, SH3BGRL, FCER1G, SEC31A, MFGE8, SLC6A8, OLFML3, SNX4, WLS, MFSD1, KANK1, FUT7, CNPPD1, MYB,
BMPR1A, LOC100129361, PTPRZ1, ZFAND2B, ZC3H7A, SGCE, TMBIM1, PPIC, SIRAL1, NBR1, CRIP1, GABARAPL2, PDE8A, AAMDC, NPTN, ARHGDIB, BEX3, ITFG1, TOLLIP, PRAF2, PLET1, PNPLA8, ASCL1, CREB3, CHST2,
BMP2, CCL17, ARL1, IFT25, AGR2, NUCB2, POLD4, SGMS2, AP3S1, PDRG1, SSU72, TBC1D23, CAV1, SMTNL1, AGPAT5, GNAS, NFKB1, HSD17B4, RGP1, PRXL2A, MAP2K1, EDF1, MTCP1, CAMK1, LRRCC1,
LOXL1, LAMP1, GFPT1, SERTAD2, TCAF1, SRP14, MAP2K6, RPL39, SDF2, TJP1, RPSA, PLN, UNC50, TMEM176B, CHMP5, HACD1, SCG5, RHBDF1, RTN4, ATP6V0D1, FAM114A1, CAPZA1, NXF1, DOP1A, FGL2,
COL1A2, TCEAL9, GARRE1, DDIT3, TAF13, ANXA3, UBA5, GOPC, TRIM24, SFR1, CTSB, ITM2B, SIN3B, C18orf32, RSPH3, KLF13, PLA2R1, SRA1, OSTC, PPP2R3A, SDC2, TMBIM6, ATP6V1G1, ACTC1, PIM1,
BMP6, TMSB10, S100A6, SPATA24, MICU2, PLAT, MGST3, GDPD3, REEP3, GLB1, CARHSP1, CADPS2, PRCP, JDP2, DYNC1I2, LXN, ALG10B, CCDC80, TAX1BP3, ATP6V1D, LEPROT, MYBPC3, MBNL2, OSTF1, MMP11,
CALD1, SEC16A, XRCC5, TMEM9B, MAGED2, MGP, VPS26B, CTSL, PI4K2A, FYN, AKIRIN1, PTEN, HLA-A, UBE2Q1, PSD3, NHERF1, TXLNG, MIEN1, PRKX, LRRFIP1, AGA, PRSS35, TUBA1A, PPIB, FOXQ1,
DSTN, PRKCD, AVPI1, LYRM2, LOX, SYPL1, WRAP53, USP33, LAMA2, ZDHHC20, HM13, FN1, ATP6V1E1, DAAM1, AP1S2, GALNT10, FERRY3, COPB1, CMTM3, ID3, NTF3, VKORC1, MAP1B, BTBD10, MED11,
SH3BP5, RNF7, TBX5, APP, RAB11A, CTSD, SYT11, RBM7, NDRG4, H2BC4, PACS2, ECPAS, YPEL5, DHRS1, ISCU, ANXA1, TPM4, STX5, TPM1, FOXC1, BGLAP, PLEKHO1, PLCB3, PCSK7, ABHD13,
PIK3CA, COX7A2L, CRYAB, DEGS1, ACTR10, UFC1, GCOM1, ERCC3, RPS6KA2, ARHGEF28, ISCA2, FAM114A2, FAM3C, SLC35B1, JAK2, AMACR, CDH2, PTGR1, SSR4, REEP5, SLC10A1, ARIH1, MED19, SLC52A1, AP3B1,
S100A11, RASSF1, PGLYRP1, MDP1, PRSS27, RMDN1, CASP3, RGS2, RAI14, NINJ1, LIMD2, PRMT7, SLC25A10, CSRP2, MYL12B, GABARAP, USE1, SCP2, NFIA, CYB5A, LPAR1, CCNDBP1, MPP1, PRAMEF8, SEC22B,
CRYBG3, BET1L, PPP1CC, PCDHGA11, CFH, SPARC, RABAC1, NDFIP1, USP10, VAMP4, CD164, ANPEP, SLMAP, IAH1, DPY19L1, FABP4, VPS28, NID1, CISD2, ADGRF5, ATP7B, SRI, PPP3CA, PRNP, ALG14,
SERF2, CCN1, SMIM14, ATP1B3, MVP, PLA2G1B, NDUFAB1, RILPL2, MYLK, SERPINB6, SDF4, CD63, WWC2, CARMIL1, RGS3, TMEM252, SEL1L, WDR26, RAB9A, ADGRL2, COMMD10, IL5RA, EMP3, HOXA10, MTCH1,
LTN1, FOXD1, TRNP1, RMC1, RIPK2, VPS29, SMOC2, CD81, NPR2, DPM1, COL4A1, WBP1L, C1orf198, CNPY4, FAM156A, HSPA14, TIMP1, CAVIN1, IFT20, BMP4, TMEM50A, LAMP2, ARNT, ILK, HNF1A,
ADIPOR1, MARCKS, RAB3GAP1, STXBP3, PTPN12, ATP1B1, SVBP, ISG20, GM2A, CLIC1, MSX1, MARCO, PBX3, RASA3, LSM10, SAT2, ITGB1BP1, ZFYVE21, RHOB, TCF4, GALE, JKAMP, LMNA, ATP8B2, TSC22D1,
SQSTM1, ADAM9, KRT19, TMEM179B, CSTB, TMEM51, XBP1, FOLH1, VAMP7, FSTL3, EMP1, MXD4, FBXO6, LRP10, CDKN2B, RABEP1, PAIP2, ANXA2, POMC, SHC1, SNAP23, WDR7, MICU1, CFAP20, AOPEP,
CTF1, HMGN3, PRKAB2, EPB41L2, PPP1R15A, CHMP4C, VGLL3, HPCAL1, TGIF1, SERINC1, FHL1, DPH1, ADCY9, TMEM53, SH3BGRL3, PIGQ, TAGLN, LPP, UCMA, ZNF322, ROBO1, SLC4A2, RAB2A, VTI1B, SERPINF1,
SRP9, TIPARP, LYN, NT5E, STOM, FAT1, B3GNT2, B4GALT1, PRKCA, ANXA7, STMN2, EPB41, EGR1, CROT
